Gene set: Reelin-mediated Signaling Pathway (GO:0038026)
Species: Homo sapiens
Database: Enrichr library GO Biological Process 2026
Set type: genes annotated to a Gene Ontology biological process
Resource: http://www.geneontology.org/

Genes (9):
- CUL5 (cullin 5)
- DAB1 (DAB adaptor protein 1)
- FYN (FYN proto-oncogene, Src family tyrosine kinase)
- LRP8 (LDL receptor related protein 8)
- PAFAH1B1 (platelet activating factor acetylhydrolase 1b regulatory subunit 1)
- RELN (reelin)
- RNF7 (ring finger protein 7)
- STAT5A (signal transducer and activator of transcription 5A)
- VLDLR (very low density lipoprotein receptor)
